muscle cell of A1-7 lateral transverse muscle 2
Drosophila melanogaster, FlyBase phenotype annotations (phenotypic class, or the anatomical structure affected)

Any muscle cell (FBbt:00005074) that is part of some A1-7 lateral transverse muscle 2 (FBbt:00058454).

Identifier: FBbt:00000628
Synonyms: A1-7 LT2 cell; A1-7 pet2 cell; muscle cell of A1-7 pleural external transverse 2
Parent terms: is a A1-7 lateral transverse muscle cell; is a muscle cell of lateral transverse muscle 2; part of A1-7 lateral transverse muscle 2
Child terms with annotated genes: muscle cell of abdominal 1 lateral transverse muscle 2 (3); muscle cell of abdominal 2 lateral transverse muscle 2 (4); muscle cell of abdominal 3 lateral transverse muscle 2 (4); muscle cell of abdominal 4 lateral transverse muscle 2 (4); muscle cell of abdominal 5 lateral transverse muscle 2 (4); muscle cell of abdominal 6 lateral transverse muscle 2 (4); muscle cell of abdominal 7 lateral transverse muscle 2 (4)

Genes whose perturbation gives this phenotype (2):
- cdm (cadmus): cdm<BG02608> PMID:14602676
- drl (derailed): drl<R343> PMID:11150355

Further genes annotated to more specific terms (3):
ap, Dr, insc
